Organism: Homo sapiens
Source: HGNC gene groups

Sirtuins (7):
SIRT1, SIRT2, SIRT3, SIRT4, SIRT5, SIRT6, SIRT7

Deacetylases, class I (4):
HDAC3, HDAC8, HDAC1, HDAC2

Deacetylases, class II (6):
- HDAC10 (histone deacetylase 10)
- HDAC4 (histone deacetylase 4)
- HDAC5 (histone deacetylase 5)
- HDAC6 (histone deacetylase 6)
- HDAC7 (histone deacetylase 7)
- HDAC9 (histone deacetylase 9)

Deacetylases, class IV (1):
- HDAC11 (histone deacetylase 11)

Gene group: Histone deacetylase superfamily (HDAC, SIRT)
Histone deacetylases (EC 3.5.1.98, HDAC) are a class of enzymes that remove acetyl groups (O=C-CH3) from an epsilon-N-acetyl lysine amino acid on a histone, allowing the histones to wrap the DNA more tightly. This is important because DNA is wrapped around histones, and DNA expression is regulated by acetylation and de-acetylation. Its action is opposite to that of histone acetyltransferase. HDAC proteins are now also called lysine deacetylases (KDAC), to describe their function rather than their target, which also includes non-histone proteins. References: PMID:15050820.
Identifier: HGNC group 937
Child terms with annotated genes: Sirtuins (SIRT) (7); Histone deacetylases, class I (HDAC) (4); Histone deacetylases, class II (HDAC) (6); Histone deacetylases, class IV (HDAC) (1)
